Organism: Homo sapiens
Source: GenCC gene-disease validity submissions

Genes (2):
- EHBP1L1 (EH domain binding protein 1 like 1): strong (autosomal recessive, PanelApp Australia) PMID:26833786 PMID:34645488; moderate (autosomal recessive, LiferaOmics) PMID:31130284 PMID:37644014
- THSD1 (thrombospondin type 1 domain containing 1): definitive (autosomal recessive, King Faisal Specialist Hospital and Research Center) PMID:26036949 PMID:28600779

Disease: non-immune hydrops fetalis
Identifier: MONDO:0009369
